# galactoside 2-alpha-L-fucosyltransferase activity

Organism: Homo sapiens
Source: miEAA, miRPathDB GO Molecular function mature

microRNAs (2):
hsa-miR-3176, hsa-miR-3922-3p
